Organism: Drosophila melanogaster
Source: FlyBase phenotype annotations (phenotypic class, or the anatomical structure affected)

Genes whose perturbation gives this phenotype (2):
- sac (sterile affecting ciliogenesis): sac<MB11257> PMID:34822845
- tous (testes of unusual size): tous<MB01614> PMID:34822845

Phenotype: sperm plasma membrane
